GO term: lactoylglutathione lyase activity
Species: Candidozyma auris
Database: Gene Ontology annotations
Description: Catalysis of the reaction: (R)-S-lactoylglutathione = glutathione + methylglyoxal.
Identifier: GO:0004462
Parent terms: is a carbon-sulfur lyase activity
Aspect: molecular function
Evidence codes: IEA electronic annotation

Genes annotated directly (1):
- CJI97_002611: enables, IEA
